Organism: Homo sapiens
Source: Harmonizome dataset Hub Proteins Protein-Protein Interactions
Set type: hub protein
Association: protein-hub protein associations from aggregated protein-protein interaction data
Measurement: association by data aggregation

Genes (85):
- GAB1 (GRB2 associated binding protein 1)
- WDR48 (WD repeat domain 48)
- NOP58 (NOP58 ribonucleoprotein)
- HEMK1 (HemK methyltransferase 1, mitochondrial release factors N(5)-glutamine)
- TAF3 (TATA-box binding protein associated factor 3)
- ADH1B (alcohol dehydrogenase 1B (class I), beta polypeptide)
- DKC1 (dyskerin pseudouridine synthase 1)
- PCF11 (PCF11 cleavage and polyadenylation factor subunit)
- GAR1 (GAR1 ribonucleoprotein)
- DIP2A (DIP2 acetate--CoA ligase A)
- MRPL13 (mitochondrial ribosomal protein L13)
- ATG3P1 (autophagy related 3 pseudogene 1)
- SMC4 (structural maintenance of chromosomes 4)
- KLK8 (kallikrein related peptidase 8)
- PRM1 (protamine 1)
- COX11 (cytochrome c oxidase copper chaperone COX11)
- SCARF2 (scavenger receptor class F member 2)
- NOP10 (NOP10 ribonucleoprotein)
- NSMCE3 (NSE3 component of SMC5/6 complex)
- LSM8 (LSM8 homolog, U6 small nuclear RNA associated)
- TRIM21 (tripartite motif containing 21)
- TRAPPC10 (trafficking protein particle complex subunit 10)
- GPHA2 (glycoprotein hormone subunit alpha 2)
- FPR3 (formyl peptide receptor 3)
- PUM3 (pumilio RNA binding family member 3)
- TAF5 (TATA-box binding protein associated factor 5)
- SIRT2 (sirtuin 2)
- TIMM44 (translocase of inner mitochondrial membrane 44)
- CDH17 (cadherin 17)
- ADH6 (alcohol dehydrogenase 6 (class V))
- PSD (pleckstrin and Sec7 domain containing)
- MRPL16 (mitochondrial ribosomal protein L16)
- SWI5 (SWI5 homologous recombination repair protein)
- MRC1 (mannose receptor C-type 1)
- MLC1 (modulator of VRAC current 1)
- TADA3 (transcriptional adaptor 3)
- EXOSC1 (exosome component 1)
- TIMM50 (translocase of inner mitochondrial membrane 50)
- BDH1 (3-hydroxybutyrate dehydrogenase 1)
- REXO4 (RNA exonuclease 4)
- GAS5 (growth arrest specific 5)
- MAD2L1 (mitotic arrest deficient 2 like 1)
- SHQ1 (SHQ1, H/ACA ribonucleoprotein assembly factor)
- GET4 (guided entry of tail-anchored proteins factor 4)
- ASH2L (ASH2 like, histone lysine methyltransferase complex subunit)
- SEPHS2 (selenophosphate synthetase 2)
- RRN3 (RNA polymerase I transcription factor RRN3)
- DHX15 (DEAH-box helicase 15)
- CCNK (cyclin K)
- RGL2 (ral guanine nucleotide dissociation stimulator like 2)
- EIF3A (eukaryotic translation initiation factor 3 subunit A)
- APPBP2 (amyloid beta precursor protein binding protein 2)
- MOB2 (MOB kinase activator 2)
- CLCN1 (chloride voltage-gated channel 1)
- DHX16 (DEAH-box helicase 16)
- TRIP4 (thyroid hormone receptor interactor 4)
- NHP2 (NHP2 ribonucleoprotein)
- HMX1 (H6 family homeobox 1)
- FRS2 (fibroblast growth factor receptor substrate 2)
- TAF10 (TATA-box binding protein associated factor 10)
- CSNK2A1 (casein kinase 2 alpha 1)
- EDC3 (enhancer of mRNA decapping 3)
- NFS1 (NFS1 cysteine desulfurase)
- ESRRA (estrogen related receptor alpha)
- ENO1 (enolase 1)
- PRY (PTPN13 like Y-linked)
- MRPL10 (mitochondrial ribosomal protein L10)
- ZFP36 (ZFP36 zinc finger CCCH-type)
- MOGS (mannosyl-oligosaccharide glucosidase)
- SOCS1 (suppressor of cytokine signaling 1)
- EFEMP2 (EGF-like fibulin extracellular matrix protein 2)
- CSNK1E (casein kinase 1 epsilon)
- SIN3A (SIN3 transcription regulator family member A)
- TIPRL (TOR signaling pathway regulator)
- ADH1C (alcohol dehydrogenase 1C (class I), gamma polypeptide)
- ARR3 (arrestin 3)
- CHTF8 (chromosome transmission fidelity factor 8)
- TSEN34 (tRNA splicing endonuclease subunit 34)
- MED11 (mediator complex subunit 11)
- SEH1L (SEH1 like nucleoporin)
- SULT1A1 (sulfotransferase family 1A member 1)
- MBD5 (methyl-CpG binding domain protein 5)
- FUT2BP (fucosyltransferase 2B, pseudogene)
- OTUB1 (OTU deubiquitinase, ubiquitin aldehyde binding 1)
- COQ9 (coenzyme Q9)

Set: NAF1
nuclear assembly factor 1 ribonucleoprotein.  (NCBI Entrez Gene Database, 92345)
Link: http://www.ncbi.nlm.nih.gov/gene/92345
